GO term: retinoid metabolic process
Species: Danio rerio
Database: Gene Ontology annotations
Description: The chemical reactions and pathways involving retinoids, any member of a class of isoprenoids that contain or are derived from four prenyl groups linked head-to-tail. Retinoids include retinol and retinal and structurally similar natural derivatives or synthetic compounds, but need not have vitamin A activity.
Identifier: GO:0001523
Synonyms: retinoid metabolism
Parent terms: is a diterpenoid metabolic process
Child terms with annotated genes: vitamin A metabolic process (2); retinol metabolic process (17); retinoic acid metabolic process (4); retinal metabolic process (5)
Aspect: biological process
Evidence codes: IEA electronic annotation; ISS sequence or structural similarity

Genes annotated directly (3):
- rpe65a (retinoid isomerohydrolase RPE65 a): involved in, ISS; IEA
- rpe65b (retinoid isomerohydrolase RPE65 b): involved in, ISS
- rpe65c (retinoid isomerohydrolase RPE65 c): involved in, ISS

Further genes annotated to more specific terms (19):
- aldh8a1 (aldehyde dehydrogenase 8 family, member A1)
- bco2a (beta-carotene oxygenase 2a)
- cobll1a (cordon-bleu WH2 repeat protein like 1a)
- cyp26a1 (cytochrome P450 family 26 subfamily A member 1)
- cyp26b1 (cytochrome P450 family 26 subfamily B member 1)
- dgat2 (diacylglycerol O-acyltransferase 2)
- lrata (lecithin retinol acyltransferase a)
- lratb.1 (lecithin retinol acyltransferase b, tandem duplicate 1)
- rdh10b (retinol dehydrogenase 10b)
- rdh12 (retinol dehydrogenase 12)
- rdh12l (retinol dehydrogenase 12, like)
- rdh14b (retinol dehydrogenase 14b)
- rdh20 (retinol dehydrogenase 20)
- rdh8b (retinol dehydrogenase 8b)
- retsat.2 (retinol saturase, tandem duplicate 2)
- si:dkey-177p2.18 (si:dkey-177p2.18)
- si:dkey-30k22.5 (si:dkey-30k22.5)
- si:dkey-73n8.3 (si:dkey-73n8.3)
- si:dkey-94e7.2 (si:dkey-94e7.2)
